Organism: Homo sapiens
Source: Harmonizome dataset GeneRIF Biological Term Annotations
Set type: biological term
Association: gene-biological term associations from literature-supported statements describing functions of genes
Measurement: association by literature curation

Genes (1639):
RET, GSTP1, SAR1A, TGM2, PRNP, HSPA8, PLAT, CABIN1, BSG, TNFRSF13B, MICA, MAPK1, CD27, RAB8A, PRKAA1, PDE2A, SOCS3, OXT, IFNA1, IL23R, BACE1, ATP13A2, CCS, TRPM1, CD86,
CAPN1, IFI16, DYSF, TXLNA, CREB1, PLCG2, FSD1L, PTGS1, HGS, XDH, CACNA1H, TRH, BMP2, IRF8, CGB3, CSF1, B2M, BCCIP, FPR3, KIF1C, KDR, MIR146A, FABP1, PABPC1, RPSA,
SLC5A1, S100A1, KPNB1, FADS1, IRF1, SLC28A1, DOCK1, PTK2B, SLPI, WNT1, RANBP2, GRM6, ISG20, OGG1, KCNQ1, DCN, TNNI3, RALA, HACD1, TNFRSF1B, MIR30B, CCDC33, ABCB11, CACNA1C, PKD2,
SLC4A4, TYR, LRPAP1, EWSR1, GP6, LRP6, CCL1, SIAH1, STIM1, RGS14, RBPJ, STARD4, MIR93, CPD, MTHFR, ADIPOR2, SLC1A2, MYO5A, COL2A1, IL10RB, EEF1D, PHB2, BMP7, IL1B, SOD1,
GALR2, PGR, FLNB, JPH2, GLA, NOTCH3, ADM, SHBG, INS, ELANE, APBB1, GTF2A2, P2RY6, SRF, P2RY2, DIO2, IKBKE, CYP2W1, GPSM2, TRPM4, S100B, GALNT14, LRP1, DDIT3, SCN8A,
MMP14, WWOX, NES, SLC9A4, CSTF2, ADAM12, PIK3CG, FASLG, SULT2B1, TIRAP, RASA3, ABCB1, OPRD1, HCRTR2, SLC15A1, AGER, CX3CL1, CYP11B2, MICB, JPH1, TRAF3, NMRAL1, LRP1B, CGA, NPC1,
PAWR, ATP2A1, SFTPA1, MIA, OLA1, KIT, FGF10, STXBP2, NCF4, ZAP70, CMTM2, LGALS9, DYNLT1, NUCLEOLIN, MYOC, CCR3, S1PR5, C4BPA, SNX27, G6PD, NOTCH4, GABRG1, FOXO3, STAT2, DAZAP2,
HBEGF, WNK1, DPP4, C4BPB, KLRK1, UBE2I, FHIT, CLCN2, MYC, LILRA4, ADRA1B, TCAP, MIR145, IAPP, ACOT7, DDI2, CHGA, BRWD3, CC2D2A, GRID2IP, PRDM1, APLP1, NCAM1, WEE1, MAP1LC3A,
CDH1, SP100, CHRM5, PARVB, RUNX3, HSPD1, ADAR, PVALB, SUCNR1, CXCR1, C1QTNF1, DMBT1, CHMP4A, MVP, HMGCR, CYBB, VRK2, GJB1, PDE4B, TYMP, EDNRB, ADRB1, TNFSF4, MSX2, DAB1,
SLCO1B3, PRKCQ, IRGM, SYNE2, F7, ATP1B1, IL6ST, CDH2, ITGA5, CNR1, DRD5, ATP6V0C, CKAP4, FAS, ATP7B, PSEN1, HPCA, MPL, CTPS1, DAB2, GPR119, YWHAQ, TNFSF11, KCNS3, MAP3K7,
NTRK1, SLC30A4, CDH13, IFNL2, APOE, WARS1, BRCA1, PF4, SPAST, LRFN2, NRGN, MX1, BIN1, MSRB2, MCOLN1, CKB, ADAM9, GNAT3, FCGR3A, ORM1, PKD1, OPRM1, GRM2, GUCY1A2, RYR3,
IVL, CLIP1, SLC16A2, MPG, TNFRSF1A, FBN1, HGF, POU2F2, ARRB2, ARNT2, PRKD3, SREBF1, SLC2A2, IL32, DSPP, FLT1, XRCC6, CACNA1S, LYN, GRIN1, CD3G, LEP, RARA, HERPUD1, AVPR2,
HTRA2, NDRG2, NRG1, ERBB4, BIRC2, FOXO1, RHEB, IL2RA, JAG1, KCNQ3, RABEP2, TRPC5, TRIP10, CD48, RUNX2, SERPINB5, SPARC, RAB5C, SPEG, CACNA2D2, RECQL4, PLXND1, PRKCG, UBA7, TECPR2,
TBX21, STAU1, CD14, ACTN1, SLC22A1, STAB2, SLC40A1, VANGL1, FAAH, KISS1R, CPB2, GUCA1A, CCR1, USP2, APOA4, BCL2L1, GNA13, LAMP2, RRAS, NOS3, ITGB2, LASP1, IGF2, HNRNPDL, LDHA,
PRMT1, CCL21, AQP2, ECE1, PDCD6IP, NOD2, PDE5A, MKI67, CD40LG, PTK6, WASF2, CLN3, FGF7, IRAK1, NTS, CCR5, BMI1, CHCHD4, TG, FOXA3, DLL3, RAB4A, WNK4, HSPA9, ITGA6,
CDK6, ATP2C1, ASIC2, SACK1H, ICOS, CRB1, SMN1, CTSS, P2RY1, GPER1, TERT, CLTA, RAD23B, PGLYRP1, TXNRD2, FOXM1, XRCC5, DDR2, DYM, CCL2, NEWENTRY, KAT5, CLEC6A, BRCA2, VIP,
EIF2AK2, MSH4, OSBPL3, PDGFB, CXCL9, TBK1, BST2, PTGDR2, ENPEP, CCL25, FPR2, CYP2E1, VIPR1, PCDH1, ZFYVE27, HLA-A, NLRC4, XBP1, FAM3C, FER, P2RX2, CTSD, GALC, PKHD1, PIBF1,
SKI, SLC46A1, SOS2, SYNE1, CD8A, NOTCH1, PRKCZ, AKAP5, GRIP1, SET, BOK, GNAI1, CD1E, P2RX7, SLC8A1, AIM2, ELF3, SCN3B, STC1, OLR1, SIRT1, HDAC1, TRPC4, PAFAH1B3, CCNC,
IPO7, F2RL3, SLC31A1, CCL17, PICALM, PNPLA6, PID1, IFNGR2, OGT, GABRA4, GNL3, MTM1, PAX6, DRD4, SNAI1, BECN1, MPZ, KCNA1, TMBIM6, PNPLA3, TTN, S1PR1, ST6GAL1, HCRTR1, GPC1,
CARD17P, DUSP3, CFTR, ZFP36, PTK2, PIK3R1, SNX9, NOX1, S100A13, TARDBP, CACNA1I, IL1R2, LIF, TRIB3, NFKBIA, G3BP1, RPS6KA5, GRM1, IL1A, KCNMA1, VOPP1, NR5A1, RAB11FIP1, NEU1, SMC3,
MIR125B1, SAT1, F2RL2, MR1, S100A11, MMACHC, MIR452, ATP2B1, NOS1, ARRB1, FLOT2, SCN1B, MAPT, RAB5A, STAT3, CLN5, TPP1, PCSK1, TNNT2, APOA5, RAB6A, SUPT6H, RNASE2, ELMO1, IL1RN,
CD46, P4HB, CASQ2, GAST, RYR1, STX7, MSH5, PROC, RELA, RAPGEF4, RAB20, CD36, ABCA2, HTR1A, KLK10, SLC39A6, CACNA2D3, JAK2, CES3, GPX4, SLC25A4, FSHR, ACKR3, CAPN2, PLTP,
NGF, MAPK14, DOCK7, BMP4, EPCAM, MIR155, CSF3R, HSPA1A, HPGDS, GP1BB, IL18R1, ERBB3, FBXW7, SIM1, CXCR3, VRK1, NPHS1, ITGA2B, C1QTNF12, MEFV, CCL5, SLC12A2, GP9, HSD11B2, ABCG2,
CASP4, SLC47A1, ITPR2, SP1, SLCO1C1, TPT1, GNAQ, ILK, RGS7, ITGB3, RAN, FABP7, CSNK2B, AASDH, HLA-DRB4, ATP5PF, EDN1, SOD2, TRAF2, TFEB, HDAC2, IL16, IL18RAP, SMAD4, SIM2,
ACTR2, PAPPA, RASGRP4, FXN, PSEN2, BDNF, POMC, TIA1, IKBKG, TTR, CDH5, MCL1, F5, CXCL8, MBP, PDZK1, CHRM1, RYR2, SYK, FGFR1, MIR708, GRIK2, ATP2B3, NLGN1, FAP,
IFI44, LRP5, GBF1, SPPL2B, KLK3, SLC2A1, GUCY1A1, ITGA3, RAB11A, ZNF205, NAMPT, CLRN1, ABCA1, APOA1, CES1, SAMHD1, SERPINE1, CACNA1G, STRADA, GFER, MMADHC, SLC12A4, COL4A1, KLK11, PTGIR,
TXNL1, GJA1, CXCR2, ANXA4, HVCN1, PROKR2, GCG, SLC26A4, PTAFR, TLR9, CBY1, EGF, CCL19, AZGP1, ETV5, AQP8, DCK, P2RX1, SIRPA, MAPK8, IGF1R, GSK3B, PPP1CC, ABCC4, CDK1,
ACTR3, MFAP2, TMED10, FLT3, ATL3, TNFSF13B, AR, CNR2, GLI3, BCL2, PLIN1, UNC13D, CSTF3, CUTA, TRPV3, GIPC1, GRPR, CAMLG, TLR1, C3, BRAF, PDIA2, P2RY4, NCR1, BIRC5,
GLRA3, SRFBP1, PANX3, MYO6, WRN, GIPR, PDZK1IP1, C1GALT1C1, DAXX, PRKCD, CR2, ANO1, SLC36A1, FKBP1B, RS1, CD63, EPS15, KCNN2, NR3C1, NRAS, STAB1, SLC17A3, TARP, POT1, SLC9B2,
CASK, EVPL, PDE3A, VHL, ITGAM, PPARA, BCAP31, ACAN, ADAMTS13, F2RL1, GMPR, PPP1R15A, LIPA, TSHR, ADRB2, BDKRB2, ABCC2, GABRA1, SOD3, OCLN, MMP9, CST7, SPHK2, CYP2B6, PNPLA2,
SNAP29, TRPC3, SLC47A2, HSPA5, RPS6KB1, ARHGAP17, SHC1, CD81, SLC39A7, RHOA, CANX, FCGR1A, CSF1R, CD4, PEBP1, SSX2, HPSE, OSBPL9, SLC5A6, COPS5, ARL6IP5, DACT1, CD22, GATA6, DYRK3,
MYH9, MAOA, FCRLA, GAPDH, EGLN2, AHCY, ANGPT4, EGLN1, NFE2L2, MBL2, ADAM17, CHRM3, DNAJC13, DEK, ACTA1, SLC9A9, TXNIP, PTHLH, ORAI1, COMMD1, IGF1, DHX58, CYGB, SCP2, ALOX15,
ABCB4, MBD2, MAML1, AHR, NGB, TNFSF13, HFE, NOD1, MEF2A, MC4R, PPP1R14A, RASA4, TUSC3, STRAP, FLOT1, MAPK3, SLC12A6, PRTN3, FOXP3, NLRX1, IL1R1, IGF2BP3, NCSTN, TOLLIP, CEBPB,
PXT1, JUN, MIR106B, PTPN2, NR0B1, TRPV5, RPS6, PICK1, PLCB2, GIT2, SMPD1, SERPINB11, SLC12A5, MDM2, ATR, HRH2, ESR2, CD28, S1PR3, CX3CR1, MC3R, AIF1, SLC2A4, MT1X, CCL14,
CXCL11, ESR1, IPO13, ID1, IL18, CDKN1A, MT1G, PRKCE, SEMA3A, GP1BA, ITCH, KCNJ2, E2F1, PTGER2, PLA2G4A, PLA2G7, PIK3CA, SELL, ISG15, DRD1, LPA, RARB, CLEC7A, TRPM8, SFTPD,
DEFB4A, GCH1, CXCL10, CRBN, ATP6V1F, OXSR1, CCL22, SFRP2, SLC30A7, DLL1, AURKA, SLC9A1, ADAM10, IL22, VCAM1, SLC3A1, CDCP1, CORO7, IL6, MCHR1, NDUFA2, ITGB4, S100A2, RHD, TSG101,
C5AR2, SLC27A4, NGFR, TLR4, HLA-B, PDE1C, MAFB, CTHRC1, IL10, CD3D, SLC1A5, ATP7A, PTPRZ1, FCGR2B, CHM, MLH1, SORT1, SLMAP, LRRN3, SIRT3, ACE, SLC6A4, CD83, CACNA1E, ACSL1,
CTNS, DOK2, ATXN3, TOR1A, PCSK9, EPPIN, MMP2, GNRHR, LPO, IDO1, FLNA, DLG1, SNCA, TRPM2, PTGER4, ACVRL1, FTO, NDEL1, HMGA2, MYO5B, AUP1, NPC2, GOLGA2, IFNL1, NAIP,
STX4, PTPN21, NFKB1, FYN, CDC42, SERPINB9, CASP1, VWF, RAC1, NEDD4, COL7A1, ARHGDIB, MMP1, PRPH, KRT18, TRIM21, SLC7A11, RB1, MC1R, SLC12A1, IFNAR2, CALCA, SERBP1, ST3GAL5, TSC2,
TIAM1, CLTC, PRSS2, HPRT1, AHCYL1, PDE4A, SGPP2, MMP13, PRAME, S100A4, MIR17, PHB1, SRY, SLC30A2, ITK, TFRC, MNX1, APLP2, TAPBP, TXN, CD44, SGPP1, KCNN4, DEFA1, IFIH1,
PDE4D, TGFB1, ITPR3, F13A1, HTATSF1, IL15, PSTPIP1, DEFB126, THOP1, FBXL5, MSH2, CCR8, IL2, CD38, WNT7A, TESPA1, TREX1, CASR, RNLS, RPGR, WLS, JAK1, LMTK2, ARFGEF1, SUMO4,
IL4, TNFRSF8, DLC1, ITM2B, KCNB2, DYRK1A, ERCC4, SLC9A6, SGPL1, LCK, MYLK, DSC2, APOM, ANXA2, LRP8, DLG4, RUBCN, HJV, ANPEP, VPS33B, NFASC, PI4KB, IGFBP3, SMAD2, TPPP,
GABBR1, MTOR, ROCK2, EGLN3, KCNH1, VEGFA, IL2RG, AIFM1, CYTIP, TLR2, HTT, GGA2, TNNC1, AQP1, LRP2, LOXL2, FABP2, SLC26A3, TNF, PRLR, ERBB2, SLC29A1, CRELD2, TGM1, COL17A1,
CACNA1D, SIRT2, PIK3C2A, KCNJ5, JAK3, CASP3, CKMT2, BAD, DISC1, WFS1, TLE1, CDK9, GNA12, SERPINA1, ARF1, SCG2, CTNND1, OSBP, CHRNA4, PFN1, AGTR1, ADIPOR1, PLD2, SFN, PAFAH1B2,
ATCAY, IREB2, APP, CD1B, IFNAR1, TACR2, GCLC, SENP1, PITPNM1, DRD2, MT2A, CRLF3, TRPV4, IFNB1, ITPR1, ABCC1, KCNE2, ERG, GPR107, MMP11, CADM1, CLU, CD1A, ABL1, SPHK1,
LMAN1L, MUC5AC, MST1, TMSB4X, ATP6V1G3, LGALS3, ATN1, PTPRO, DEFB103A, MAP3K21, S100A10, IL13RA2, OSBPL11, EP400, MUC4, HAMP, SQSTM1, KCNH2, KLF4, F2R, GNAZ, PGAM1, IL2RB, NOX5, ADCYAP1R1,
FDFT1, HYOU1, APEX1, RELN, RBPJL, APPL1, ZBTB16, CXCL1, VASH2, KCNQ2, TRHR, PLN, AMPD2, CTAG1B, FCER1A, PLIN2, TIAL1, KCTD8, EPB41L3, CTNNB1, CAV1, NPM1, MT1E, GNA15, GLB1,
ATG16L1, IL25, RPTOR, HIC1, CD47, NCF2, AURKB, IDE, GRIN3A, MARCO, CHUK, RAPGEF1, CTLA4, RXFP1, STAR, GSTA1, TNFSF10, ARL4C, MIF, ANK1, PIGR, UCHL1, IL12RB2, FGFR2, NFATC1,
CLCN4, XIAP, CDKN1B, ARR3, IL33, YWHAB, NHERF2, UNC93B1, HSPB1, TLR6, MIB2, MIR200C, ELAVL1, SCNN1A, INSC, TRPC7, HCK, TNFSF15, NEDD4L, STAT5A, MAGT1, TENM1, APC, VKORC1L1, TCL1A,
CSTB, MET, ABCA7, HNRNPK, CLIC3, EPHA2, PROS1, SLC9A7, KLK6, MCM7, TRD, CASP8, PRKCA, IL27, ATP6AP2, ANO2, CRH, PRODH, TNS2, RGS2, PDCD4, SLC22A6, GJB6, LRRK2, GOPC,
ANXA5, CSNK2A1, NLRP3, APH1A, XPO1, VAV1, ZIC1, SLC6A3, LHCGR, CXCR4, REN, ATP1A1, RNASE1, SLC9A8, ATP2B4, CFLAR, APOA2, ATP1A2, VTCN1, HCN3, SSH1, SOCS2, PAFAH2, CDO1, SLC3A2,
NRP1, SCN2A, DSG3, SELP, SOCS1, HMGB1, PLCG1, CAMP, SELE, TRPC1, ADAM15, CHRNB2, NOS2, PAK1, ATP1A3, VEGFC, HDAC3, FILIP1L, PLEKHG4, HSPB6, PAAF1, GDAP1, PPARG, TRPM7, TGOLN2,
PKM, TNK2, LEF1, KCNK3, CALCR, KCNIP3, FXYD7, COMT, KCNJ12, CALM1, CA9, GTF2A1, ADORA1, HLA-G, TRPM6, PRDX1, SCN5A, ADRA2C, EIF4G1, NCF1, RGS4, ATG4C, GHSR, PCNT, WNK3,
ABCG1, ABCA3, TLR7, FPR1, SORL1, SI, NR3C2, SLC4A3, TIGAR, AREG, CRP, TMX1, SPP1, FCGRT, APOBEC3G, SLC12A7, PRKACA, SLC5A5, ITGAL, OSBPL2, PLEKHB2, ABCD4, TGFBI, CLCN3, GLRA1,
EDNRA, ETF1, CACNA1A, PRKG1, NR1H3, CLCN1, INHBC, IRS1, LGALS1, HIF1A, CASP7, RANBP9, TAC1, SCD, CAMK2G, HTR2A, AKT1, SNX4, BAX, NR1I2, RACGAP1, USP8, BGN, LAT, MC2R,
FCGR2A, OXTR, SSTR5, PIKFYVE, ADCYAP1, ICAM1, SLC1A1, TLR3, HPGD, MED12, CERS2, LDLR, TPM1, NR1D1, CAPN10, FGF2, VPS45, IGFBP2, PON2, C1GALT1, SLC4A1, CYP2S1, IFN1@, BUB1B, CTF1,
DMD, HTN3, TAL1, TP53, MYH2, CDH11, DKK3, NOX4, PLA2G6, MMP25, CSF2RA, PTEN, HTR3A, SIRT5, SMO, CTSL, MAL2, GABRR1, PTGER3, GHRH, NEO1, BEST1, RIGI, SFTPA2, FFAR1,
PRKN, AGT, HOXB13, ITGAD, SCARB2, MIR205, SERPINI1, ATP2A2, GNB3, MATN3, FADS2, CCND1, GOLGA3, NRXN3, MSR1, ROCK1, GLRX, KCNJ13, UBIAD1, SCNN1D, EPO, IGF2BP1, AP1S1, RIPK2, APOB,
STK11, CLIC1, SERPINB6, COMP, GHR, SMAD7, AQP9, HSD17B1, GH1, MAPK9, MDM4, DSG2, TUBB2A, PLAC1, TRPV1, SRI, MIR20A, HAS1, IRF3, SPINK1, FXYD1, DMPK, F8, AGAP2, ITGB1,
TRPC6, KIR3DL1, PTPN6, HNRNPC, MIR150, BUB1, FOLH1, TNFRSF11B, ALOX12, GABRG2, AGTR2, GZMB, CSF2, CYP26A1, F2, SIGMAR1, PCSK1N, RAB7A, ADORA2A, PTGS2, CCNT1, ZBP1, PBK, TENM2, PLG,
CTSG, PTF1A, TBXA2R, PSMG1, MUC1, PTPN9, CETP, EBAG9, SLC19A1, IFNG, TYMS, ELOVL4, ACOT11, MAP3K5, FGF23, TMEM9, EPB41, C5AR1, GJB2, CTSB, IL24, ATP5F1B, MIR141, HSPA4, PTBP1,
PPL, RAF1, GRN, HRAS, RACK1, ATP2B2, RAPGEF3, PTX3, PECAM1, HMOX1, RPS6KA1, ASS1, PKMYT1, WNT5A, SPPL2A, CXCL12, AIMP1, CD24, SORCS1, LAMTOR5, L2HGDH, SMAD3, ARF6, FH, CRHR1,
TFR2, SERAC1, RASA1, EFEMP1, CNTF, NLRP7, LCN2, CRHR2, ANK3, IGF2R, MAP2K7, SORBS1, CTSK, GPR68, STAT1, DHCR24, TLR8, UROS, TFAP2A, CCN1, CLIC4, HIP1R, PRKCB, HSD11B1, DRD3,
TLR5, PLCB3, SLC7A8, MAPK8IP1, F3, SLN, FGFR3, MLC1, EGFR, CLDN16, PPP2CA, AQP4, MAP2K1, GBA1, SCARB1, LAMP1, GGA1, TAS2R1, SSTR2, CCDC80, TMBIM4, CATSPER1, MT1H, EFNA1, SLC38A1,
TRPV6, ADCY8, PTGDR, HSP90AA1, ITGA4, RHBG, P2RY12, ABCC11, SLC11A2, HSD17B10, TMEM127, TMEM106B, HERC1, PLXNB1, GPBAR1, GPX1, PRKAA2, SLC9A3, NDRG1, CTTN, ADIPOQ, SLC6A2, MST1R, PLSCR1, ATM,
TGFBR1, CERT1, RELB, RNF24, MIR376B, CD7, HDAC7, GRB2, SLC22A9, PARK7, PNOC, IL37, LCP2, CD8B

Set: intracellular
The living contents of a cell; the matter contained within (but not including) the plasma membrane, usually taken to exclude large vacuoles and masses of secretory or ingested material. In eukaryotes it includes the nucleus and cytoplasm. (Gene Ontology, GO_0005622)
